Organism: Candida albicans SC5314
Source: Gene Ontology annotations
Aspect: molecular function
Evidence codes: IBA biological aspect of ancestor; ISS sequence or structural similarity

Genes annotated directly (2):
- CAALFM_CR04760CA (uncharacterized protein): enables, ISS PMID:19055746
- CAALFM_C503470CA (uncharacterized protein): enables, ISS PMID:19055746

Genes annotated directly: enables, IBA (5):
CAALFM_CR04610CA MUP1 CAALFM_C302870CA CAALFM_C303230CA CAALFM_C501470CA

Further genes annotated to more specific terms (16):
AGC1, AGP3, ALP1, AVT1, AVT4, AVT7, CAALFM_C305460WA, CAALFM_C402080WA, CAALFM_C403700WA, CAALFM_C604110WA, CAALFM_C700230WA, CAALFM_CR05480WA, CAN1, GAP1, GAP2, GNP2

GO term: L-amino acid transmembrane transporter activity
Enables the transfer of an L-amino acid from one side of a membrane to the other. L-amino acids are the L-enantiomers of amino acids.
Identifier: GO:0015179
Parent terms: is a amino acid transmembrane transporter activity; is a carboxylic acid transmembrane transporter activity
Child terms with annotated genes: L-ornithine transmembrane transporter activity (1); L-histidine transmembrane transporter activity (4); L-tyrosine transmembrane transporter activity (4); L-glutamate transmembrane transporter activity (4); L-asparagine transmembrane transporter activity (1); L-aspartate transmembrane transporter activity (2); L-cystine transmembrane transporter activity (1); L-glutamine transmembrane transporter activity (2); L-isoleucine transmembrane transporter activity (1); L-lysine transmembrane transporter activity (7); L-leucine transmembrane transporter activity (1); L-proline transmembrane transporter activity (1); L-serine transmembrane transporter activity (3); L-arginine transmembrane transporter activity (6)
